ribonuclease III activity
Gallus gallus, Gene Ontology annotations

Catalysis of the endonucleolytic cleavage of RNA with 5'-phosphomonoesters and 3'-OH termini; makes two staggered cuts in both strands of dsRNA, leaving a 3' overhang of 2 nt.

Identifier: GO:0004525
Parent terms: is a RNA endonuclease activity producing 5'-phosphomonoesters, hydrolytic mechanism; is a double-stranded RNA-specific ribonuclease activity
Aspect: molecular function
Evidence codes: IBA biological aspect of ancestor; IEA electronic annotation

Genes annotated directly (3):
- DICER1 (dicer 1, ribonuclease III): enables, IEA; IBA
- DROSHA (drosha ribonuclease III): enables, IEA; IBA
- MRPL44 (mitochondrial ribosomal protein L44): enables, IEA
